H3K9ac_IMR90 (part 2 of 2)
Homo sapiens, Harmonizome dataset Roadmap Epigenomics Histone Modification Site Profiles

Set type: histone modification site profile
Association: gene-histone modification site profile associations by modification of histone near gene in cell or tissue
Measurement: histone DNA-binding by ChIP-seq

Genes, continued:
MRPS2, MRPS21, MRPS23, MRPS26, MRPS27, MRPS28, MRPS30, MRPS31, MRPS34, MRPS35, MRPS7, MRPS9, MRRF, MRTFB, MSANTD4, MSH2, MSH6, MSL3B, MSMO1, MSRA, MSRB3, MST1R, MSTO1, MSTO2P, MT1F,
MT1M, MT1X, MTA3, MTBP, MTCH1, MTCH2, MTCP1, MTERF1, MTERF3, MTERF4, MTF1, MTFR1, MTFR1L, MTFR2, MTG1, MTG2, MTHFD1, MTHFD1L, MTHFD2L, MTHFS, MTHFSD, MTIF2, MTM1, MTMR1, MTMR12,
MTMR9, MTNAP1, MTNR1A, MTOR, MTR, MTRES1, MTRF1, MTRF1L, MTRFR, MTRR, MTTP, MTX1, MTX2, MTX3, MUM1, MUS81, MUTYH, MVB12A, MVB12B, MVD, MVK, MX2, MXD1, MYB, MYBL1,
MYCBP, MYCBPAP, MYDGF, MYH7B, MYL6B, MYLK-AS1, MYNN, MYO5A, MYO6, MYO9A, MYOCD, MYORG, MYSM1, MZT1, MZT2A, N4BP2, N4BP2L2, NAA15, NAA30, NAA35, NAA38, NAA60, NAA80, NAAA, NAALAD2,
NAB1, NACAD, NADK, NADSYN1, NAE1, NAGA, NAGPA, NALCN, NALF1, NAPEPLD, NAT10, NAXE, NBAS, NBEAL1, NBEAL2, NBPF1, NBR1, NCAPD2, NCAPG, NCAPH, NCAPH2, NCBP1, NCK1, NCKIPSD, NCOA3,
NCOA7, NCOR1, NCOR2, NCS1, NDFIP2, NDST1, NDUFA10, NDUFA12, NDUFA5, NDUFA6, NDUFA7, NDUFA9, NDUFAB1, NDUFAF1, NDUFAF2, NDUFAF3, NDUFAF4, NDUFAF6, NDUFAF7, NDUFAF8, NDUFB1, NDUFB11, NDUFB3, NDUFB4, NDUFB5,
NDUFB9, NDUFS3, NDUFS8, NDUFV1, NDUFV3, NEAT1, NECAB3, NECTIN1, NECTIN3, NEDD1, NEK11, NEK2, NEK4, NEK9, NEMP1, NEMP2, NEO1, NEU3, NEURL1B, NEURL4, NFAT5, NFATC2, NFATC3, NFE2, NFIA,
NFKBIB, NFKBIZ, NFRKB, NFU1, NFX1, NFXL1, NGDN, NGLY1, NGRN, NHLRC1, NHSL3, NICN1, NICOL1, NIFK, NINL, NIPAL2, NIPSNAP1, NIPSNAP2, NIPSNAP3A, NIPSNAP3B, NISCH, NIT1, NIT2, NKAPD1, NKIRAS1,
NKIRAS2, NKRF, NKX3-1, NLN, NLRP1, NLRP14, NLRX1, NME1, NME1-NME2, NME4, NME6, NME7, NME9, NMI, NMNAT1, NMRAL2P, NNT, NOA1, NOAZFP, NOC2L, NOC3L, NOC4L, NOCT, NOL10, NOL11,
NOL3, NOL6, NOL7, NOL8, NOL9, NOP10, NOP14, NOP16, NOP2, NOTCH1, NOTCH2, NOVA1, NOXA1, NPAS2, NPAT, NPC1, NPC2, NPHP1, NPHP3, NPHP3-ACAD11, NPHP3-AS1, NPHP4, NPL, NPR2, NPY1R,
NQO1, NR1D2, NR2C2, NR2F1, NR2F6, NR4A2, NR4A3, NRBP2, NRDC, NREP, NRF1, NSDHL, NSL1, NSMCE1, NSMCE2, NSMCE3, NSMF, NSUN3, NT5C, NT5C2, NT5C3A, NT5C3B, NTF3, NTHL1, NTNG2,
NUBP2, NUBPL, NUCB2, NUCLEOLIN, NUDC, NUDCD1, NUDT1, NUDT11, NUDT12, NUDT14, NUDT16, NUDT17, NUDT18, NUDT19, NUDT21, NUDT22, NUDT3, NUDT8, NUF2, NUFIP1, NUP107, NUP133, NUP210L, NUP214, NUP35,
NUP54, NUP88, NUP93, NUS1, NUSAP1, NVL, NXT1, NYAP1, OAF, OAS2, OBI1, OBSL1, OCIAD2, ODAD2, ODC1, ODF2L, ODR4, OFD1, OGDH, OGFOD1, OGFOD3, OGFRL1, OIP5, OIP5-AS1, OLA1,
OLFML2B, OPA1, OPA3, OPHN1, OPLAH, OPRL1, OPTN, OR2F2, ORAI2, ORC1, ORC2, ORC4, ORC5, ORC6, ORMDL1, OSBP, OSBP2, OSBPL1A, OSBPL2, OSBPL3, OSBPL6, OSGEP, OSGEPL1, OSR2, OSTC,
OSTF1, OSTM1, OTUD6B, OXLD1, OXNAD1, OXSM, P2RX4, P2RX6, P2RX7, PABIR1, PABIR3, PABPC1L, PABPC4L, PACC1, PACRGL, PACS1, PAF1, PAFAH1B3, PAFAH2, PAIP2, PAK1, PALB2, PALM, PALMD, PALS1,
PALS2, PAM, PAN2, PAN3-AS1, PANK3, PAPOLA, PAPOLG, PAPSS1, PAPSS2, PAQR3, PAQR8, PARD3B, PARD6A, PARD6B, PARG, PARK7, PARL, PARP10, PARP14, PARP15, PARP2, PARP3, PARP9, PARPBP, PARS2,
PASK, PATJ, PATL1, PAXX, PBRM1, PBX2, PBX4, PBXIP1, PCBD2, PCBP1, PCCA, PCCB, PCDH7, PCDH9, PCDHB14, PCDHB18P, PCDHB2, PCDHB7, PCDHGA10, PCDHGA5, PCDHGA6, PCDHGB1, PCDHGB5, PCED1A, PCGF2,
PCGF6, PCIF1, PCK2, PCMTD1, PCNA, PCNP, PCNX4, PCOTH, PCSK4, PCSK7, PCYT1A, PDAP1, PDCD10, PDCD11, PDCD2, PDCD2L, PDCD5, PDCD7, PDCL3, PDE3A, PDE3B, PDE4DIP, PDE6D, PDE8B, PDE9A,
PDHA1, PDK1, PDK2, PDK3, PDK4, PDLIM3, PDP1, PDPN, PDRG1, PDS5A, PDSS1, PDSS2, PDXDC2P-NPIPB14P, PDZD11, PDZD7, PEAK3, PECR, PEF1, PEG10, PEMT, PEPD, PET100, PEX1, PEX10, PEX11A,
PEX11G, PEX13, PEX16, PEX3, PEX39, PEX5, PEX6, PEX7, PFDN1, PFDN2, PFKFB2, PFKFB3, PFKL, PFKM, PFN4, PGAM5, PGAP1, PGAP3, PGBD2, PGBD4, PGGHG, PGGT1B, PGM1, PGM2, PGM2L1,
PGM5, PGM5P2, PGS1, PHAF1, PHB1, PHB2, PHC1, PHETA1, PHF10, PHF14, PHF19, PHF2, PHF5A, PHF6, PHKA1, PHKA2, PHKB, PHLDA2, PHOSPHO2, PHOSPHO2-KLHL23, PHTF1, PHTF2, PHYHD1, PHYHIP, PHYKPL,
PIAS3, PIBF1, PICK1, PIEZO2, PIF1, PIGA, PIGC, PIGF, PIGG, PIGH, PIGK, PIGM, PIGP, PIGU, PIGX, PIGY, PIH1D1, PIH1D2, PIK3CA, PIK3R1, PIK3R4, PIKFYVE, PILRB, PIM2, PIMREG,
PIN4, PINX1, PIP4K2C, PIP4P2, PITHD1, PITX3, PKD2L2, PKN1, PKP3, PLA2G4A, PLA2G4C, PLA2R1, PLAAT3, PLAC9, PLAG1, PLAGL2, PLAU, PLBD2, PLCB1, PLCD1, PLCD4, PLCE1, PLCL2, PLCXD1, PLCXD2,
PLD1, PLD6, PLEKHA1, PLEKHA8, PLEKHF1, PLEKHH2, PLEKHM1P1, PLEKHM3, PLGRKT, PLK4, PLOD3, PLPP7, PLPPR3, PLPPR4, PLPPR5, PLS1, PLXDC2, PMM2, PMPCA, PMS1, PMS2, PMS2P1, PMS2P2, PMS2P4, PMS2P5,
PMVK, PNISR, PNKP, PNMA2, PNMA8B, PNMT, PNN, PNO1, PNPLA3, PNPLA4, PNPO, PNPT1, PNRC2, POC1A, PODNL1, POFUT3, POLA1, POLA2, POLB, POLD2, POLD3, POLDIP2, POLE3, POLE4, POLH,
POLL, POLR1D, POLR1H, POLR2B, POLR2C, POLR2D, POLR2F, POLR2I, POLR2J, POLR2J3, POLR2J4, POLR2K, POLR2L, POLR2M, POLR3C, POLR3D, POLR3F, POLR3K, POLRMT, POM121C, POM121L2, POMT2, POMZP3, PON2, POP1,
POP4, POP5, POP7, POPDC1, POPDC3, POR, PORCN, POT1, POU2F1, POU6F1, PP12613, PPARG, PPARGC1A, PPDPF, PPHLN1, PPIC, PPID, PPIE, PPIEL, PPIH, PPIL1, PPIL3, PPIL4, PPM1B, PPM1F,
PPM1M, PPME1, PPOX, PPP1R13B, PPP1R14B, PPP1R21, PPP1R26, PPP1R37, PPP1R3F, PPP1R3G, PPP1R42, PPP1R7, PPP2R3B, PPP2R3C, PPP2R5C, PPP2R5E, PPP3CA, PPP3CA-DT, PPP3R1, PPP4R1L, PPP4R3B, PPP5C, PPP6R1, PPT1, PPWD1,
PRC1, PRCP, PRDM1, PRDM10, PRDM10-DT, PRDM2, PRDX4, PRDX6, PRELID2, PRELID3B, PRELP, PREP, PREPL, PREX1, PRH1-PRR4, PRIM1, PRKAA2, PRKAB1, PRKAB2, PRKACA, PRKACB, PRKAG1, PRKAR1B, PRKAR2B, PRKCQ,
PRKCSH, PRKDC, PRKG1, PRKRIP1, PRMT5, PRMT7, PRMT9, PRNP, PROCR, PRORP, PRORSD1P, PROSER2, PROX1, PRPF18, PRPF3, PRPF31, PRPF38A, PRPF39, PRPF4, PRPF40A, PRPF8, PRPS1, PRPS2, PRR12, PRR16,
PRR29, PRR7, PRRC2C, PRSS27, PRSS35, PRTG, PRUNE2, PRXL2A, PRXL2B, PRXL2C, PSAT1, PSD3, PSEN2, PSENEN, PSKH1, PSMA2, PSMA3-AS1, PSMA7, PSMB1, PSMB2, PSMB4, PSMB7, PSMC1, PSMC4, PSMC6,
PSMD13, PSMD3, PSMD5, PSME2, PSME3IP1, PTBP3, PTCD1, PTCD2, PTCD3, PTCH1, PTCH2, PTDSS1, PTDSS2, PTENP1, PTER, PTGER1, PTGER4, PTGS2, PTK2, PTMS, PTOV1, PTPA, PTPDC1, PTPMT1, PTPN13,
PTPN14, PTPN18, PTPN22, PTPN4, PTRH1, PTRH2, PTRHD1, PUDP, PURA, PURG, PUS3, PUS7L, PWP1, PWP2, PWWP2B, PXMP4, PXT1, PXYLP1, PYCR1, PYROXD2, QARS, QDPR, QNG1, QPCTL, QRSL1,
QSER1, QTGAL, QTRT1, QTRT2, R3HDM1, RAB11B, RAB11FIP1, RAB12, RAB15, RAB1B, RAB21, RAB22A, RAB27A, RAB28, RAB2B, RAB30, RAB31, RAB33B, RAB3C, RAB3IL1, RAB3IP, RAB40B, RAB40C, RAB4B, RAB4B-EGLN2,
RAB8A, RAB8B, RAB9B, RABEP2, RABEPK, RABGAP1, RABGAP1L, RABGGTA, RABL2A, RABL3, RAC3, RACGAP1, RACK1, RAD17, RAD18, RAD21L1, RAD51, RAD51AP1, RAD51C, RAD51D, RAD52, RAD54B, RAD54L, RAD9B, RAET1K,
RALA, RALBP1, RALGAPA2, RAMAC, RAN, RANBP10, RANBP2, RANBP6, RANGAP1, RAP1GDS1, RAP2C, RAPGEF2, RAPGEF3, RAPGEF4, RAPGEF6, RARB, RASA1, RASA2, RASAL2, RASD1, RASSF2, RASSF7, RASSF8, RAVER1, RAVER2,
RB1CC1, RBBP5, RBBP7, RBBP8, RBFA, RBIS, RBKS, RBL1, RBM10, RBM12B-AS1, RBM18, RBM19, RBM20, RBM25, RBM26, RBM27, RBM34, RBM41, RBM42, RBM47, RBM4B, RBM8A, RBMX2, RBMXL1, RBP1,
RBX1, RCAN1, RCAN3, RCAN3AS, RCBTB1, RCC2, RCL1, RCN1, RCN2, RCOR1, RCOR3, RECQL, RECQL5, REEP2, REL, RELA, RELB, RELCH, RELL1, RELL2, RELN, RESF1, RETREG2, RETSAT, REV1,
RFC1, RFC3, RFC4, RFC5, RFNG, RFT1, RFX1, RFX3, RFX7, RFXANK, RGL3, RGP1, RGS10, RGS11, RGS17, RGS2, RGS5, RHBDD2, RHBDF1, RHBDF2, RHBDL1, RHBDL2, RHEBL1, RHOG, RHOT1,
RHOT2, RIBC2, RIC1, RIC8B, RICTOR, RIIAD1, RIMOC1, RIMS1, RIN3, RIOK1, RIOK2, RIOX2, RIPK2, RITA1, RMDN3, RMND1, RMND5A, RMND5B, RNASEH1, RNASEL, RNASET2, RNF115, RNF123, RNF135, RNF138P1,
RNF144B, RNF152, RNF157, RNF166, RNF170, RNF2, RNF20, RNF207, RNF25, RNF32, RNF32-DT, RNF38, RNF40, RNF43, RNGTT, RNLS, RNMT, RNPC3, RNU11, RNU4ATAC, RNU6ATAC, RO60, ROGDI, ROPN1L, RORB,
RP2, RPA1, RPA2, RPAP1, RPAP2, RPAP3, RPE, RPF1, RPF2, RPIA, RPL12, RPL15, RPL23A, RPL23AP53, RPL23AP7, RPL23AP82, RPL26, RPL34, RPL39L, RPN2, RPP25L, RPP30, RPP40, RPPH1, RPRD1A,
RPRD2, RPS12, RPS13, RPS15A, RPS20, RPS23, RPS28, RPS2P32, RPS5, RPS6KA2, RPS6KA3, RPS6KA6, RPS6KB2, RPUSD1, RPUSD4, RRAGA, RRAGB, RRAGC, RRAS, RRN3P2, RRN3P3, RRP1, RRP15, RRP7BP, RRP9,
RSBN1L, RSL1D1, RSPH4A, RSPRY1, RSRC1, RTF1, RTF2, RTKN2, RTL4, RTL6, RTN1, RTN4IP1, RTP4, RTTN, RUFY2, RUNDC1, RUNX1, RUSF1, RUVBL1, RWDD3, RWDD4, RYBP, RYK, S100A13, S100PBP,
SAAL1, SACK1B, SACK1H, SALL1, SALL2, SAMD1, SAMD10, SAMD12, SAMD4A, SAMD4B, SAMD5, SAMD8, SAMD9, SAMM50, SAMTOR, SANBR, SAP130, SAP30, SAP30BP, SAR1B, SARAF, SARM1, SARS2, SART1, SASH1,
SASS6, SAT1, SAV1, SAXO2, SAXO6, SAYSD1, SBDS, SBDSP1, SBK1, SC5D, SCAF11, SCAF4, SCAF8, SCAMP1, SCAMP2, SCAMP3, SCAMP4, SCARF2, SCARNA13, SCARNA16, SCARNA3, SCD, SCD5, SCFD1, SCLY,
SCMH1, SCML2, SCN1B, SCN8A, SCNM1, SCO1, SCO2, SCP2, SCPEP1, SCRN2, SCRN3, SCYL1, SCYL2, SDE2, SDF2, SDF2L1, SDHAF4, SDHAP1, SDHAP2, SDHD, SDSL, SEC11C, SEC22A, SEC22C, SEC23A,
SEC24A, SEC24B, SEC24C, SEC31A, SEC31B, SEC61A2, SEC61B, SEC61G, SECTM1, SEH1L, SEL1L, SELENOF, SELENOI, SELENOO, SELENOP, SEMA3B, SEMA3C, SEMA3E, SEMA4B, SEMA4F, SEMA5A, SEMA6C, SEMA7A, SENP1, SENP2,
SENP3, SENP3-EIF4A1, SENP7, SEPHS1, SEPHS2, SEPSECS, SEPTIN10, SEPTIN5, SEPTIN7P2, SEPTIN7P9, SEPTIN8, SERGEF, SERHL2, SERINC2, SERINC5, SERPINE2, SESN1, SESN3, SETD2, SETD3, SETD4, SETD5, SETD6, SETDB1, SETDB2,
SF3B2, SF3B3, SF3B5, SF3B6, SFSWAP, SFT2D1, SFXN3, SGCE, SGF29, SGIP1, SGK1, SGK3, SGMS1, SGO1, SGPL1, SGSH, SGSM2, SGSM3, SGTB, SH2B1, SH2D4A, SH3BGRL3, SH3KBP1, SH3PXD2A, SH3RF2,
SH3TC2, SH3YL1, SHARPIN, SHBG, SHCBP1, SHFL, SHISAL2A, SHLD2, SHOC2, SHOX2, SHPK, SHPRH, SHROOM4, SIAE, SIAH2, SIK1, SIKE1, SIL1, SIPA1, SIPA1L3, SIRAL1, SIRT2, SIRT3, SIRT5, SIRT6,
SIX1, SKA1, SKA3, SKIDA1, SKP2, SLAIN2, SLC10A7, SLC11A2, SLC12A2, SLC12A9, SLC15A3, SLC15A4, SLC16A1, SLC16A12, SLC16A13, SLC16A4, SLC16A5, SLC16A6, SLC17A5, SLC18B1, SLC19A1, SLC19A2, SLC1A1, SLC20A2, SLC22A17,
SLC22A4, SLC22A5, SLC25A12, SLC25A14, SLC25A16, SLC25A19, SLC25A21, SLC25A23, SLC25A25, SLC25A27, SLC25A28, SLC25A29, SLC25A32, SLC25A33, SLC25A4, SLC25A40, SLC25A42, SLC25A43, SLC25A44, SLC25A46, SLC25A5-AS1, SLC25A51, SLC25A6, SLC26A11, SLC26A2,
SLC27A4, SLC29A1, SLC29A4, SLC2A13, SLC2A6, SLC2A8, SLC30A1, SLC30A4, SLC30A5, SLC30A6, SLC31A2, SLC33A2, SLC35A1, SLC35A3, SLC35A4, SLC35D4, SLC35E2A, SLC35E2B, SLC35E3, SLC35E4, SLC35G2, SLC36A4, SLC37A2, SLC38A4, SLC38A6,
SLC38A9, SLC39A1, SLC39A11, SLC39A6, SLC39A8, SLC40A1, SLC41A1, SLC44A1, SLC44A3, SLC46A1, SLC48A1, SLC4A11, SLC4A1AP, SLC4A3, SLC52A2, SLC5A6, SLC66A3, SLC67A2, SLC6A8, SLC6A9, SLC71A1, SLC71A3P, SLC7A1, SLC7A2, SLC7A6,
SLC7A6OS, SLC8A1, SLC9A3-OT1, SLC9A6, SLC9A7, SLC9A7P1, SLC9A9, SLC9B1, SLCO2A1, SLCO3A1, SLF1, SLF2, SLFN11, SLIRP, SLIRP-OT1, SLIT2, SLMAP, SLMO2-ATP5E, SLX1A-SULT1A3, SLX1B-SULT1A4, SLX4, SLX4IP, SMAD4, SMAGP, SMAP1,
SMARCB1, SMARCC2, SMARCD3, SMARCE1, SMC1A, SMC1B, SMC3, SMC6, SMCO4, SMG6, SMG7-AS1, SMG8, SMIM11, SMIM15, SMIM19, SMIM20, SMIM26, SMIM43, SMIM8, SMOX, SMPD2, SMPD4, SMUG1, SMURF1, SMYD2,
SMYD3, SMYD4, SMYD5, SNAP23, SNCAIP, SNED1, SNHG7, SNORA10, SNORA13, SNORA16A, SNORA44, SNORA50C, SNORA6, SNORA71D, SNORA80B, SNORD105, SNORD18A, SNORD27, SNORD28, SNORD32A, SNORD36A, SNORD36B, SNORD36C, SNORD38A, SNORD45C,
SNORD46, SNORD47, SNORD48, SNORD50A, SNORD50B, SNORD58A, SNORD58B, SNORD59A, SNORD60, SNORD74, SNORD79, SNORD83B, SNORD87, SNORD93, SNRK, SNRNP200, SNRNP25, SNRNP35, SNRNP40, SNRNP48, SNRPA1, SNRPC, SNRPD2, SNRPD3, SNRPE,
SNRPF, SNTA1, SNX11, SNX14, SNX15, SNX16, SNX17, SNX19, SNX24, SNX32, SOAT1, SOCS6, SOCS7, SON, SORL1, SOS2, SOSTDC1, SP110, SP140L, SP2, SP4, SPA17, SPACA9, SPAG16, SPAG5,
SPAG5-AS1, SPAG9, SPART-AS1, SPAST, SPATA17, SPATA2, SPATA20, SPATA24, SPATA33, SPATA6L, SPATA7, SPATC1L, SPCS1, SPDYA, SPEF2, SPG21, SPG7, SPICE1, SPIDR, SPIN1, SPIN2A, SPIN2B, SPIN3, SPIRE1, SPIRE2,
SPNS1, SPOUT1, SPPL2A, SPRED3, SPRY3, SPRYD4, SPRYD7, SPSB1, SPSB3, SPTAN1, SPTLC3, SPTY2D1, SQOR, SRBD1, SRCAP, SREBF2, SREK1IP1, SRFBP1, SRGAP3, SRGN, SRM, SRP14, SRP54, SRP68, SRP72,
SRPRA, SRPX, SRR, SRSF11, SRSF6, SSB, SSBP1, SSBP4, SSH2, SSH3, SSNA1, SSR2, SSR4, SSU72, ST20, ST20-MTHFS, ST3GAL3, ST3GAL4, ST6GALNAC2, ST6GALNAC3, ST6GALNAC6, ST7-AS1, ST7L, ST8SIA1, STAG3L2,
STAG3L3, STAG3L4, STAM, STAR, STARD10, STARD13, STARD4, STARD9, STAT3, STAT5A, STAU2, STEAP1, STEAP1B, STEAP2, STEAP3, STIM1, STIM2, STK11, STK11IP, STK32B, STK32C, STK33, STK36, STK40, STMN3,
STN1, STOX1, STPG2, STRA13, STRADA, STRADB, STRBP, STRIP2, STRN, STRN3, STT3A, STT3B, STX11, STX12, STX18, STX1B, STX2, STX4, STX5, STX6, STX8, STXBP3, STXBP4, STXBP5, STXBP6,
STYX, STYXL1, SUCLA2, SUCLG1, SUCLG2, SUDS3, SUFU, SUGP1, SUGP2, SUGT1, SUGT1P1, SUGT1P3, SUMF1, SUN2, SUOX, SUPT3H, SUPT4H1, SUPT6H, SUPT7L, SUPV3L1, SUV39H1, SUV39H2, SUZ12P1, SVBP, SVIL,
SWAP70, SWT1, SYDE2, SYNC, SYNE2, SYNGR1, SYNGR2, SYNJ2BP, SYNJ2BP-COX16, SYNPO2, SYNRG, SYP, SYT15, SYT16, SYT17, SYT3, SYTL1, SYTL3, SYTL4, TAB1, TAB3, TACC1, TACO1, TACR1, TADA2A,
TADA2B, TAF1, TAF13, TAF15, TAF1A, TAF1C, TAF2, TAF4B, TAF5, TAF5L, TAF6L, TAF7, TAF9, TAF9B, TAGLN3, TAMM41, TANGO6, TAOK1, TAPBPL, TARDBP, TARS1, TASOR, TASP1, TATDN1, TATDN3,
TBC1D1, TBC1D14, TBC1D16, TBC1D24, TBC1D25, TBC1D32, TBC1D4, TBC1D7, TBC1D8B, TBC1D9, TBC1D9B, TBCA, TBCCD1, TBCD, TBCE, TBCK, TBK1, TBX6, TBXA2R, TCEAL9, TCEANC, TCF12, TCF25, TCF3, TCHP,
TCN2, TCP1, TCP11L2, TDG, TDP1, TDP2, TDRKH, TEAD2, TEAD4, TEC, TECPR1, TECR, TEDC2, TEFM, TEKT2, TENT2, TENT5A, TEP1, TEPSIN, TERF1, TERF2, TESK1, TESMIN, TEX2, TEX22,
TEX264, TEX55, TEX9, TFAM, TFAP4, TFB1M, TFIP11, TFPT, TGFB3, TGIF1, TGIF2-RAB5IF, TGS1, THADA, THAP10, THAP12, THAP2, THAP3, THAP4, THAP5, THAP7-AS1, THAP8, THBS3, THG1L, THNSL1, THOC1,
THOC3, THOC5, THOC7, THUMPD2, THUMPD3, THYN1, TIAM2, TIGAR, TIGD1, TIGD3, TIGD4, TIGD6, TIGD7, TIMCC, TIMELESS, TIMM10, TIMM10B, TIMM17A, TIMM17B, TIMM21, TIMM23, TIMM29, TIMM50, TIMM8A, TIMM8B,
TIMM9, TIMP4, TIPARP-AS1, TIPE1, TIPIN, TIRAP, TJP2, TK2, TLE2, TLE6, TLK2, TLR3, TLR5, TM2D1, TM4SF18, TM6SF2, TM7SF3, TM9SF1, TM9SF3, TMC7, TMCC1, TMCO1, TMCO4, TMCO6, TMED1,
TMED2, TMED4, TMED8, TMEM100, TMEM101, TMEM106B, TMEM11, TMEM116, TMEM117, TMEM120A, TMEM121, TMEM121B, TMEM123, TMEM126A, TMEM128, TMEM130, TMEM134, TMEM138, TMEM140, TMEM143, TMEM144, TMEM147, TMEM154, TMEM161B, TMEM164,
TMEM167A, TMEM169, TMEM17, TMEM177, TMEM184C, TMEM185B, TMEM186, TMEM192, TMEM200B, TMEM203, TMEM204, TMEM205, TMEM208, TMEM219, TMEM220, TMEM242, TMEM243, TMEM248, TMEM25, TMEM253, TMEM255B, TMEM256, TMEM256-PLSCR3, TMEM26, TMEM266,
TMEM267, TMEM35B, TMEM38B, TMEM40, TMEM41B, TMEM45A, TMEM50A, TMEM50B, TMEM54, TMEM59L, TMEM60, TMEM67, TMEM68, TMEM79, TMEM80, TMEM86A, TMEM87A, TMEM9, TMEM91, TMEM97, TMEM9B, TMOD2, TMPO, TMPPE, TMSB15A,
TMSB15B, TMTC2, TMTC3, TMUB2, TMX2, TMX2-CTNND1, TNFAIP6, TNFRSF14, TNFSF12, TNFSF12-TNFSF13, TNFSF13, TNFSF13B, TNFSF15, TNFSF9, TNKS2, TNPO3, TNRC6A, TNRC6B, TOLLIP, TOM1L1, TOM1L2, TOMM20, TOMM22, TOMM34, TOMM40,
TOMM5, TOMM70, TONSL, TOP1MT, TOP2B, TOP6BL, TOPBP1, TOR2A, TOX4, TP53BP2, TP53INP1, TP53TG1, TPD52L1, TPGS1, TPGS2, TPM4, TPMT, TPR, TPRKB, TPST2, TPTE2P1, TRABD, TRABD2A, TRAF1, TRAF2,
TRAF3, TRAF3IP2-AS1, TRAIP, TRAK2, TRAM1L1, TRANK1, TRAP1, TRAPPC1, TRAPPC10, TRAPPC11, TRAPPC12, TRAPPC2, TRAPPC2L, TRAPPC4, TRAPPC5, TRAPPC8, TRHDE, TRIAP1, TRIM14, TRIM17, TRIM2, TRIM21, TRIM23, TRIM38, TRIM41,
TRIM44, TRIM52, TRIM56, TRIM59, TRIM61, TRIM66, TRIOBP, TRIP11, TRIP6, TRMO, TRMT10A, TRMT10B, TRMT10C, TRMT11, TRMT13, TRMT1L, TRMT5, TRMT6, TRMT61A, TRMT61B, TRNAU1AP, TRNT1, TROAP, TRPA1, TRPC1,
TRPC3, TRPC4, TRPC4AP, TRPC5, TRPT1, TRUB1, TSC2, TSEN2, TSEN34, TSG101, TSHZ3, TSLIG3C, TSLP, TSN, TSNARE1, TSPAN10, TSPAN11, TSPAN13, TSPAN14, TSPAN19, TSPAN2, TSPAN31, TSPAN9, TSPYL2, TSPYL3,
TSR1, TSR2, TSR3, TST, TSTD2, TTC12, TTC14, TTC19, TTC21A, TTC21B, TTC23, TTC23L, TTC27, TTC28, TTC3, TTC31, TTC39B, TTC39C, TTC4, TTC41P, TTC8, TTF1, TTF2, TTI1, TTK,
TTLL1, TTLL12, TTLL13, TTLL3, TTLL4, TTLL5, TTLL7, TTPAL, TUBA1B, TUBA1C, TUBB3, TUBB4B, TUBB6, TUBGCP4, TUFM, TUG1, TUSC2, TUT4, TUT7, TVP23B, TVP23C, TVP23C-CDRT4, TWF1, TWNK, TXLNB,
TXLNG, TXN, TXN2, TXNDC11, TXNDC16, TXNDC17, TXNDC9, TXNL4B, TXNRD1, TYK2, TYMS, TYMSOS, TYSND1, TYW3, TYW5, U2AF1, U2AF1L4, U2SURP, UACA, UAP1, UAP1L1, UBA6, UBA7, UBAC2-AS1, UBALD1,
UBAP1, UBAP2, UBE2D2, UBE2D3, UBE2D4, UBE2E2, UBE2G2, UBE2J2, UBE2K, UBE2Q2P1, UBE2R2, UBE2V2, UBE2W, UBFD1, UBL4A, UBL5, UBLCP1, UBN1, UBQLN4, UBR2, UBXN1, UBXN2A, UBXN2B, UBXN7, UBXN8,
UCHL3, UCK1, UCKL1, UCKL1-AS1, UCP2, UFC1, UFL1, UFM1, UFSP1, UFSP2, UGGT1, UGGT2, ULBP1, ULBP2, ULBP3, ULK2, ULK3, ULK4, UMPS, UNC119, UNC13B, UNC79, UNC93B1, UNG, UPF3B,
UQCC1, UQCC3, UQCR10, UQCR11, URB1, URB1-DT, URGCP, UROD, UROS, USE1, USF3, USP13, USP15, USP18, USP2, USP20, USP28, USP31, USP34, USP35, USP4, USP40, USP42, USP46, USP48,
USP49, USP51, USP6NL, USP7, USP8, UTP14A, UTP20, UTP25, UTP3, UTP4, UTS2B, UVSSA, UXS1, UXT, VAMP1, VAMP3, VAMP4, VAMP7, VANGL2, VASH1, VAV2, VCF1, VCF2, VCPKMT, VDAC2,
VILL, VIRMA, VLDLR, VMA12, VMA21, VMA22, VMAC, VMP1, VPS11, VPS13B, VPS16, VPS26A, VPS26B, VPS26C, VPS28, VPS29, VPS33A, VPS33B, VPS35, VPS39, VPS45, VPS4A, VPS4B, VPS50, VPS53,
VPS54, VPS9D1, VRK2, VRK3, VSIG10, VSTM5, VTI1A, VTRNA1-1, VWA1, VWA3A, VWA5A, VWCE, WAC, WAPL, WARS2, WASHC2A, WASHC2C, WASHC3, WASHC5, WASL, WBP1, WBP11, WBP1L, WBP2, WDFY3,
WDR12, WDR17, WDR18, WDR19, WDR24, WDR26, WDR27, WDR3, WDR31, WDR33, WDR4, WDR45, WDR45B, WDR48, WDR53, WDR55, WDR59, WDR5B, WDR7, WDR75, WDR77, WDR89, WDR90, WDR91, WDR93,
WDSUB1, WHAMMP2, WHAMMP3, WIZ, WNK1, WNK3, WNT10B, WNT2, WNT9A, WSB2, WWC1, WWC2, WWC2-AS2, WWOX, WWTR1, XAB2, XBP1, XKRX, XPA, XPC, XPNPEP1, XPNPEP2, XPO4, XPOT, XPR1,
XRCC1, XRCC3, XRCC4, XRN2, XYLB, XYLT1, YAE1, YARS1, YARS2, YBEY, YBX1, YIF1B, YIPF1, YIPF2, YIPF4, YIPF6, YJU2B, YPEL1, YPEL3, YRDC, YTHDF1, YTHDF3, YWHAH-AS1, YWHAQ, YY1AP1,
ZBED11, ZBED3, ZBTB1, ZBTB20, ZBTB21, ZBTB24, ZBTB3, ZBTB41, ZBTB43, ZBTB44, ZBTB45, ZBTB47, ZBTB49, ZBTB6, ZBTB7B, ZC2HC1A, ZC2HC1C, ZC3H10, ZC3H11A, ZC3H12C, ZC3H15, ZC3H18, ZC3H3, ZC3H6, ZC3H8,
ZC3HC1, ZC4H2, ZCCHC10, ZCCHC14, ZCCHC17, ZCCHC18, ZCCHC4, ZCRB1, ZDHHC1, ZDHHC12, ZDHHC13, ZDHHC14, ZDHHC16, ZDHHC17, ZDHHC2, ZDHHC3, ZDHHC4, ZDHHC6, ZFAND3, ZFAND4, ZFAT, ZFC3H1, ZFP1, ZFP2, ZFP28,
ZFP3, ZFP30, ZFP37, ZFP41, ZFP62, ZFP64, ZFP69, ZFP69B, ZFP82, ZFP90, ZFPL1, ZFTA, ZFX, ZFYVE21, ZGRF1, ZHX1-C8orf76, ZHX2, ZIK1, ZKSCAN1, ZKSCAN4, ZKSCAN7, ZKSCAN8, ZMAT5, ZMPSTE24, ZMYM4,
ZMYND11, ZNF10, ZNF100, ZNF106, ZNF107, ZNF112, ZNF114, ZNF12, ZNF132, ZNF133, ZNF134, ZNF138, ZNF14, ZNF140, ZNF141, ZNF142, ZNF143, ZNF148, ZNF155, ZNF165, ZNF169, ZNF17, ZNF174, ZNF177, ZNF18,
ZNF180, ZNF181, ZNF184, ZNF189, ZNF197, ZNF20, ZNF202, ZNF211, ZNF212, ZNF214, ZNF215, ZNF219, ZNF221, ZNF222, ZNF223, ZNF225, ZNF226, ZNF229, ZNF230, ZNF232, ZNF234, ZNF24, ZNF248, ZNF25, ZNF250,
ZNF251, ZNF252P, ZNF252P-AS1, ZNF254, ZNF256, ZNF26, ZNF260, ZNF263, ZNF266, ZNF268, ZNF271P, ZNF273, ZNF274, ZNF28, ZNF281, ZNF283, ZNF284, ZNF285, ZNF286A, ZNF286B, ZNF287, ZNF296, ZNF300, ZNF300P1, ZNF302,
ZNF317, ZNF32, ZNF321P, ZNF322, ZNF324B, ZNF331, ZNF334, ZNF33A, ZNF33B, ZNF345, ZNF346, ZNF35, ZNF350, ZNF354C, ZNF358, ZNF365, ZNF37A, ZNF37BP, ZNF382, ZNF391, ZNF396, ZNF397, ZNF398, ZNF410, ZNF414,
ZNF417, ZNF418, ZNF420, ZNF425, ZNF426, ZNF428, ZNF429, ZNF43, ZNF431, ZNF432, ZNF433, ZNF436, ZNF440, ZNF442, ZNF443, ZNF446, ZNF45, ZNF454, ZNF461, ZNF462, ZNF470, ZNF471, ZNF473CR, ZNF480, ZNF484,
ZNF485, ZNF486, ZNF487, ZNF488, ZNF490, ZNF491, ZNF492, ZNF493, ZNF496, ZNF497, ZNF501, ZNF502, ZNF506, ZNF510, ZNF512, ZNF514, ZNF518B, ZNF519, ZNF524, ZNF525, ZNF527, ZNF528, ZNF529, ZNF530, ZNF540,
ZNF544, ZNF546, ZNF551, ZNF554, ZNF555, ZNF557, ZNF559-ZNF177, ZNF561, ZNF562, ZNF563, ZNF564, ZNF565, ZNF566, ZNF568, ZNF57, ZNF571, ZNF572, ZNF573, ZNF576, ZNF577, ZNF578, ZNF579, ZNF582, ZNF585A, ZNF585B,
ZNF586, ZNF593, ZNF594, ZNF596, ZNF597, ZNF599, ZNF600, ZNF605, ZNF613, ZNF614, ZNF615, ZNF619, ZNF620, ZNF621, ZNF622, ZNF623, ZNF626, ZNF629, ZNF630, ZNF639, ZNF641, ZNF646, ZNF658, ZNF660, ZNF664,
ZNF664-RFLNA, ZNF667, ZNF671, ZNF672, ZNF677, ZNF678, ZNF680, ZNF681, ZNF682, ZNF684, ZNF69, ZNF695, ZNF697, ZNF7, ZNF70, ZNF700, ZNF701, ZNF706, ZNF707, ZNF71, ZNF714, ZNF717, ZNF721, ZNF724, ZNF726,
ZNF747, ZNF749, ZNF75A, ZNF76, ZNF761, ZNF763, ZNF765, ZNF77, ZNF770, ZNF774, ZNF775, ZNF778, ZNF780A, ZNF780B, ZNF781, ZNF782, ZNF783, ZNF784, ZNF785, ZNF786, ZNF788P, ZNF789, ZNF79, ZNF790, ZNF791,
ZNF793, ZNF8, ZNF800, ZNF81, ZNF813, ZNF815P, ZNF816, ZNF816-ZNF321P, ZNF821, ZNF829, ZNF830, ZNF837, ZNF844, ZNF845, ZNF846, ZNF853, ZNF862, ZNF875, ZNF878, ZNF879, ZNF880, ZNF883, ZNF93, ZNFX1, ZNG1A,
ZNG1B, ZNG1C, ZNG1E, ZNHIT1, ZNHIT3, ZNHIT6, ZNRF2P1, ZNRF3, ZPR1, ZRANB3, ZRSR2, ZSCAN16, ZSCAN2, ZSCAN21, ZSCAN25, ZSCAN30, ZSCAN31, ZSCAN32, ZSWIM1, ZSWIM2, ZSWIM3, ZSWIM5, ZSWIM7, ZW10, ZWINT,
ZXDA, ZYG11A, ZZEF1, ZZZ3
